GO term: glycerol metabolic process
Species: Candida tropicalis MYA-3404
Database: Gene Ontology annotations
Description: The chemical reactions and pathways involving glycerol, 1,2,3-propanetriol, a sweet, hygroscopic, viscous liquid, widely distributed in nature as a constituent of many lipids.
Identifier: GO:0006071
Synonyms: glycerol metabolism
Parent terms: is a carbohydrate metabolic process; is a polyol metabolic process
Child terms with annotated genes: glycerol biosynthetic process (1)
Aspect: biological process
Evidence codes: IEA electronic annotation

Genes annotated directly: acts upstream of or within, IEA (4):
- CTRG_02805 (phosphatidylglycerol phospholipase)
- DAK2 (dihydroxyacetone kinase)
- GDE1 (glycerophosphocholine phosphodiesterase)
- RHR2 (glycerol-1-phosphatase)
